# negative regulation of extracellular matrix disassembly

Organism: Rattus norvegicus
Source: Gene Ontology annotations
Aspect: biological process
Evidence codes: IEA electronic annotation; ISO sequence orthology; ISS sequence or structural similarity

Any process that decreases the rate, frequency or extent of extracellular matrix disassembly. Extracellular matrix disassembly is a process that results in the breakdown of the extracellular matrix.

Genes annotated directly (5):
- Mir92a2 (microRNA 92a-2): acts upstream of, ISO
- Dpp4 (dipeptidylpeptidase 4): involved in, ISS; ISO
- Fap (fibroblast activation protein, alpha): involved in, IEA; ISO
- Reck (reversion-inducing-cysteine-rich protein with kazal motifs): involved in, IEA; ISO
- Mir92a1 (microRNA 92a-1): acts upstream of, ISO

Genes annotated directly: involved in, ISO (4):
Cst3, Gdpd2, Mir98, Timp3

Identifier: GO:0010716
Synonyms: down regulation of extracellular matrix disassembly; down-regulation of extracellular matrix disassembly; downregulation of extracellular matrix disassembly; negative regulation of extracellular matrix breakdown; negative regulation of extracellular matrix degradation
Parent terms: is a regulation of extracellular matrix disassembly; is a negative regulation of extracellular matrix organization
Regulates: negatively regulates extracellular matrix disassembly
